Organism: Mus musculus (genes given as human orthologs)
Source: Harmonizome dataset MPO Gene-Phenotype Associations
Set type: phenotype
Association: gene-phenotype associations from phenotyping studies of knockout mice
Measurement: association by various assays depending on phenotype

Genes (9):
- CDK2 (cyclin dependent kinase 2)
- FSHR (follicle stimulating hormone receptor)
- CDKN1C (cyclin dependent kinase inhibitor 1C)
- PROKR2 (prokineticin receptor 2)
- NPC1 (NPC intracellular cholesterol transporter 1)
- LHX9 (LIM homeobox 9)
- APC (APC regulator of Wnt signaling pathway)
- KL (klotho)
- CYP7B1 (cytochrome P450 family 7 subfamily B member 1)

Gene set: uterus atrophy
acquired diminution of the size of the uterus associated with wasting as from death and reabsorbtion of cells, diminished cellular proliferation, decreased cellular volume, pressure, ischemia, malnutrition, reduced function or malfunction, or hormonal changes (Mammalian Phenotype Ontology, MP_0004894)
Link: http://www.informatics.jax.org/searches/Phat.cgi?id=MP:0004894
